Organism: Homo sapiens
Source: Enrichr library Elsevier Pathway Collection
Set type: genes taking part in a curated pathway
Resource: http://www.transgene.ru/disease-pathways/

Genes (16):
- CLEC6A (C-type lectin domain containing 6A)
- BTK (Bruton tyrosine kinase)
- TNF (tumor necrosis factor)
- ATP2C1 (ATPase secretory pathway Ca2+ transporting 1)
- SYK (spleen associated tyrosine kinase)
- PLCG2 (phospholipase C gamma 2)
- CLEC4E (C-type lectin domain family 4 member E)
- IFNB1 (interferon beta 1)
- TLR9 (toll like receptor 9)
- MYD88 (MYD88 innate immune signal transduction adaptor)
- ITPR1 (inositol 1,4,5-trisphosphate receptor type 1)
- FCER1G (Fc epsilon receptor Ig)
- IL6 (interleukin 6)
- STIM1 (stromal interaction molecule 1)
- BLNK (B cell linker)
- CLEC4C (C-type lectin domain family 4 member C)

Gene set: Dectin-2 (CLEC6A)/Mincle (CLEC4E)/BDCA2 (CLEC4C) Signaling
